Gene set: Abnormal Tooth Color MP:0013129
Species: Mus musculus
Database: Enrichr library MGI Mammalian Phenotype Level 4 2024
Set type: genes associated with a phenotype
Resource: http://www.informatics.jax.org/

Genes (14):
- Amelx (amelogenin, X-linked)
- Ca6 (carbonic anhydrase 6)
- Chuk (conserved helix-loop-helix ubiquitous kinase)
- Cnnm4 (cyclin M4)
- Cobll1 (Cobl-like 1)
- Itgb6 (integrin beta 6)
- Klhl25 (kelch-like 25)
- Meis3 (Meis homeobox 3)
- Mmp20 (matrix metallopeptidase 20 (enamelysin))
- Nfe2l2 (nuclear factor, erythroid derived 2, like 2)
- Pabir2 (PABIR family member 2)
- Sp6 (trans-acting transcription factor 6)
- Tppp3 (tubulin polymerization-promoting protein family member 3)
- Vwde (von Willebrand factor D and EGF domains)
